# regulation of monocyte chemotaxis

Organism: Homo sapiens
Source: Gene Ontology annotations
Aspect: biological process
Evidence codes: IDA direct assay; IMP mutant phenotype

Any process that modulates the frequency, rate, or extent of monocyte chemotaxis.

Genes annotated directly (2):
- NINJ1 (ninjurin 1): involved in, IDA PMID:32883094
- LYN (LYN proto-oncogene, Src family tyrosine kinase): involved in, IMP PMID:18802065

Further genes annotated to more specific terms (29):
AIF1, ANO6, APP, CCL1, CCL5, CCN3, CCR1, CCR2, CREB3, CX3CR1, CXCL10, CXCL12, CXCL17, DEFB124, DEFB131A, DUSP1, FPR2, GREM1, HMGB1, LGMN, MOSPD2, NBL1, PLA2G7, S100A14, S100A7,
SERPINE1, SLAMF8, SLIT2, TNFSF18

Identifier: GO:0090025
Parent terms: is a regulation of leukocyte chemotaxis; is a regulation of mononuclear cell migration
Regulates: regulates monocyte chemotaxis
Child terms with annotated genes: positive regulation of monocyte chemotaxis (23); negative regulation of monocyte chemotaxis (6)
